Hand2 (heart and neural crest derivatives expressed 2)
Mus musculus, RegNetwork

Targets (23):
Msx1, Il5, Nkx2-5, Il10, Gata3, Il6, Shh, Gli3, Ifng, Il2, Edn1, Hand1, Hey2, Il4, Tnf, Cd4, Heyl, Tcf12, Tcf4, Hand2, Hoxd13, Runx2, Tcf3
